Transcription factor: Pou5f1 (POU domain, class 5, transcription factor 1) (part 3 of 5)
Species: Mus musculus
Database: TFLink, small- and large-scale evidence

Targets, continued:
Ift25 Ift27 Ift38 Ift43 Ift46 Ift52 Ift54 Ift56 Ift57 Ift70a1 Ift70a2 Ift70b Ift74 Ift80 Ift81 Ift88 Iftap Igbp1 Igdcc3 Igdcc4 Igf1 Igf1r Igf2 Igf2bp1 Igf2bp2
Igf2bp3 Igf2r Igfals Igfbp1 Igfbp2 Igfbp3 Igfbp4 Igfbp5 Igfbp6 Igfbp7 Igfbpl1 Igfl3 Igflr1 Ighj1 Ighj2 Ighj3 Ighmbp2 Ighv1-11 Ighv1-52 Ighv1-63 Ighv1-67 Ighv1-69 Ighv1-71 Ighv1-74 Ighv1-85
Ighv10-3 Ighv14-2 Ighv14-3 Ighv2-7 Ighv2-9 Ighv5-15 Ighv5-17 Ighv5-9-1 Ighv6-7 Ighv7-1 Ighv7-4 Ighv8-2 Ighv8-5 Ighv8-8 Ighv9-2 Ighv9-3 Igkj2 Igkj3 Igkj4 Igkj5 Igkv1-110 Igkv1-117 Igkv1-131 Igkv1-132 Igkv1-35
Igkv1-88 Igkv10-95 Igkv12-38 Igkv12-89 Igkv14-100 Igkv14-126 Igkv15-103 Igkv2-137 Igkv20-101-2 Igkv3-12 Igkv3-7 Igkv4-54 Igkv4-55 Igkv4-57 Igkv4-57-1 Igkv4-61 Igkv4-62 Igkv4-63 Igkv4-68 Igkv4-69 Igkv4-71 Igkv4-74 Igkv4-78 Igkv4-79 Igkv5-39
Igkv5-43 Igkv5-45 Igkv6-20 Igkv6-25 Igkv8-19 Igkv8-21 Igkv8-27 Igkv8-28 Igkv8-30 Igkv8-34 Iglc1 Iglc2 Iglc3 Iglj3 Iglj3p Igll1 Iglon5 Iglv1 Igsf1 Igsf10 Igsf11 Igsf21 Igsf23 Igsf3 Igsf5
Igsf6 Igsf8 Igsf9 Igsf9b Igtp Ihh Iigp1c Ik Ikbip Ikbkb Ikbke Ikbkg Ikzf2 Ikzf3 Ikzf4 Ikzf5 Il10ra Il10rb Il11 Il11ra1 Il12a Il12b Il12rb2 Il13 Il13ra1
Il13ra2 Il15 Il15ra Il16 Il17a Il17b Il17c Il17d Il17ra Il17rb Il17rc Il17rd Il17re Il18bp Il18rap Il19 Il1r1 Il1r2 Il1rap Il1rapl1 Il1rapl2 Il1rl1 Il1rl2 Il1rn Il2
Il20ra Il20rb Il22ra1 Il22ra2 Il23a Il23r Il25 Il27ra Il2ra Il2rb Il2rg Il31 Il31ra Il33 Il34 Il36a Il3ra Il4 Il4i1 Il4ra Il5 Il6 Il6ra Il6st Il7
Il9r Ildr1 Ildr2 Ilf2 Ilf3 Ilk Ilkap Ilrun Immp1l Immp2l Immt Imp3 Imp4 Impa1 Impa2 Impact Impdh1 Impdh2 Impg1 Impg2 Ina Inafm1 Inafm2 Inava Inca1
Incenp Inf2 Ing1 Ing2 Ing3 Ing4 Ing5 Inha Inhba Inhbb Inhbc Inhbe Inhca Inip Inka1 Inka2 Ino80 Ino80b Ino80c Ino80d Ino80e Inpp1 Inpp4a Inpp4b Inpp5a
Inpp5b Inpp5d Inpp5e Inpp5f Inpp5j Inpp5k Inppl1 Ins2 Insc Insig1 Insig2 Insl3 Insl6 Insm1 Insm2 Insr Insrr Insyn1 Insyn2a Insyn2b Ints1 Ints10 Ints11 Ints12 Ints13
Ints14 Ints2 Ints3 Ints4 Ints5 Ints6 Ints6l Ints7 Ints8 Ints9 Intu Invs Ip6k1 Ip6k2 Ipcef1 Ipmk Ipo11 Ipo13 Ipo4 Ipo5 Ipo7 Ipo8 Ipo9 Ipp Ippk
Iqank1 Iqcb1 Iqcc Iqce Iqcf4 Iqcg Iqch Iqck Iqcm Iqgap1 Iqgap2 Iqgap3 Iqsec1 Iqsec2 Iqsec3 Iqub Irag1 Irag2 Irak1 Irak1bp1 Irak2 Irak3 Irak4 Ireb2 Irf1
Irf2 Irf2bp1 Irf2bp2 Irf2bpl Irf3 Irf4 Irf5 Irf6 Irf7 Irf8 Irf9 Irgm1 Irgm2 Irgq Irs1 Irs2 Irs3 Irs4 Irx1 Irx2 Irx3 Irx4 Irx5 Irx6 Isca1
Isca2 Iscu Isg15 Isg20 Isg20l2 Isl1 Isl2 Islr Islr2 Ism1 Ism2 Isoc1 Isoc2a Isoc2b Ist1 Isx Isy1 Isyna1 Itch Itfg1 Itfg2 Itga1 Itga10 Itga11 Itga2
Itga2b Itga3 Itga4 Itga5 Itga6 Itga7 Itga8 Itga9 Itgad Itgal Itgam Itgav Itgb1 Itgb1bp1 Itgb1bp2 Itgb3 Itgb3bp Itgb4 Itgb5 Itgb6 Itgb7 Itgb8 Itgbl1 Itih1 Itih2
Itih3 Itih4 Itih5 Itln1 Itm2a Itm2b Itm2c Itpa Itpk1 Itpka Itpkb Itpkc Itpr1 Itpr2 Itpr3 Itprid1 Itprid2 Itprip Itpripl1 Itpripl2 Itsn1 Itsn2 Ivd Ivns1abp Iws1
Iyd Izumo1 Izumo1r Izumo2 Izumo4 Jade1 Jade2 Jade3 Jag1 Jag2 Jagn1 Jak1 Jak2 Jak3 Jakmip1 Jakmip2 Jakmip3 Jam2 Jam3 Jaml Jarid2 Jazf1 Jcad Jdp2 Jhy
Jkamp Jkampl Jmjd1c Jmjd4 Jmjd6 Jmjd7 Jmjd8 Jmy Josd1 Josd2 Jph1 Jph2 Jph3 Jph4 Jpt1 Jpt2 Jrk Jrkl Jsrp1 Jtb Jun Junb Jund Jup Kalrn
Kank1 Kank2 Kank3 Kank4 Kansl1 Kansl1l Kansl2 Kansl3 Kantr Kars1 Kash5 Kat14 Kat2a Kat2b Kat5 Kat6a Kat6b Kat7 Kat8 Katna1 Katnal1 Katnal2 Katnb1 Katnbl1 Katnip
Kazald1 Kazn Kbtbd11 Kbtbd12 Kbtbd13 Kbtbd2 Kbtbd3 Kbtbd4 Kbtbd6 Kbtbd7 Kbtbd8 Kcmf1 Kcna1 Kcna10 Kcna2 Kcna3 Kcna4 Kcna6 Kcna7 Kcnab1 Kcnab2 Kcnab3 Kcnb1 Kcnb2 Kcnc1
Kcnc2 Kcnc3 Kcnc4 Kcnd1 Kcnd2 Kcnd3 Kcne1 Kcne2 Kcne3 Kcne5 Kcnf1 Kcng1 Kcng2 Kcng3 Kcng4 Kcnh1 Kcnh2 Kcnh3 Kcnh4 Kcnh5 Kcnh6 Kcnh7 Kcnh8 Kcnip1 Kcnip2
Kcnip3 Kcnip4 Kcnj1 Kcnj10 Kcnj11 Kcnj12 Kcnj13 Kcnj14 Kcnj15 Kcnj16 Kcnj2 Kcnj3 Kcnj4 Kcnj5 Kcnj6 Kcnj8 Kcnj9 Kcnk1 Kcnk10 Kcnk12 Kcnk13 Kcnk15 Kcnk18 Kcnk2 Kcnk3
Kcnk4 Kcnk5 Kcnk6 Kcnk7 Kcnk9 Kcnma1 Kcnmb2 Kcnmb3 Kcnmb4 Kcnn1 Kcnn2 Kcnn3 Kcnn4 Kcnq1 Kcnq2 Kcnq3 Kcnq4 Kcnq5 Kcns1 Kcns2 Kcns3 Kcnt1 Kcnt2 Kcnu1 Kcnv1
Kcnv2 Kcp Kctd1 Kctd10 Kctd11 Kctd12 Kctd12b Kctd13 Kctd15 Kctd17 Kctd18 Kctd19 Kctd2 Kctd20 Kctd21 Kctd3 Kctd4 Kctd5 Kctd6 Kctd7 Kctd8 Kctd9 Kdelr1 Kdelr2 Kdelr3
Kdf1 Kdg4 Kdm1a Kdm1b Kdm2b Kdm3a Kdm3b Kdm4a Kdm4b Kdm4c Kdm4d Kdm5a Kdm5b Kdm5c Kdm5d Kdm6a Kdm6b Kdm7a Kdm8 Kdr Kdsr Keap1 Kera Khdc1a Khdc3
Khdc4 Khdrbs1 Khdrbs2 Khdrbs3 Khk Khnyn Khsrp Kiaa0100 Kiaa0895 Kiaa1522 Kidins220 Kif11 Kif12 Kif13a Kif13b Kif14 Kif15 Kif16b Kif17 Kif18a Kif18b Kif19a Kif19b Kif1a Kif1b
Kif1c Kif20a Kif20b Kif21a Kif21b Kif22 Kif23 Kif24 Kif26a Kif26b Kif27 Kif2a Kif2c Kif3a Kif3b Kif3c Kif4 Kif5a Kif5b Kif5c Kif6 Kif7 Kif9 Kifap3 Kifbp
Kifc1 Kifc2 Kifc3 Kifc5b Kin Kirrel1 Kirrel2 Kirrel3 Kiss1 Kiss1r Kit Kitl Kiz Kl Klb Klc1 Klc2 Klc3 Klc4 Klf10 Klf11 Klf12 Klf13 Klf14 Klf15
Klf16 Klf17 Klf2 Klf3 Klf4 Klf5 Klf7 Klf8 Klf9 Klhdc1 Klhdc10 Klhdc2 Klhdc3 Klhdc4 Klhdc7a Klhdc7b Klhdc8a Klhdc8b Klhdc9 Klhl1 Klhl10 Klhl11 Klhl12 Klhl13 Klhl14
Klhl15 Klhl17 Klhl18 Klhl2 Klhl20 Klhl21 Klhl22 Klhl23 Klhl24 Klhl25 Klhl26 Klhl28 Klhl29 Klhl3 Klhl30 Klhl31 Klhl32 Klhl33 Klhl34 Klhl35 Klhl36 Klhl38 Klhl4 Klhl40 Klhl41
Klhl42 Klhl5 Klhl6 Klhl7 Klhl8 Klhl9 Klk1 Klk10 Klk11 Klk13 Klk14 Klk1b21 Klk1b22 Klk1b26 Klk1b3 Klk1b9 Klk4 Klk6 Klk8 Klk9 Klkb1 Klra1 Klra2 Klra4 Klra7
Klrb1 Klrb1a Klrb1b Klrb1c Klrd1 Klre1 Klrg1 Klrg2 Klrk1 Kmt2a Kmt2b Kmt2d Kmt2e Kmt5a Kmt5b Kmt5c Kncn Kndc1 Kng1 Knl1 Knop1 Knstrn Kntc1 Kpna1 Kpna2
Kpna3 Kpna4 Kpna6 Kpna7 Kpnb1 Kptn Krabd3 Kras Krcc1 Kremen1 Kremen2 Kri1 Krit1 Krr1 Krt1 Krt10 Krt12 Krt13 Krt14 Krt15 Krt16 Krt17 Krt18 Krt19 Krt20
Krt222 Krt23 Krt24 Krt25 Krt27 Krt28 Krt32 Krt36 Krt39 Krt42 Krt5 Krt6a Krt7 Krt71 Krt72 Krt73 Krt75 Krt76 Krt77 Krt78 Krt79 Krt8 Krt80 Krt81 Krt83
Krt86 Krt87 Krt88 Krt9 Krtap1-4 Krtap1-5 Krtap10-27 Krtap10-29 Krtap10-31 Krtap10-33 Krtap10-34 Krtap12-1 Krtap13 Krtap13-1 Krtap13-21 Krtap13-23 Krtap15-1 Krtap19-9b Krtap2-20 Krtap2-22 Krtap20-21 Krtap20-24 Krtap21-1 Krtap22-2 Krtap26-1
Krtap27-1 Krtap28-13 Krtap31-3 Krtap4-1 Krtap4-16 Krtap4-2 Krtap4-22 Krtap4-25 Krtap4-27 Krtap4-7 Krtap4-8 Krtap4-9 Krtap5-21 Krtap5-3 Krtap5-4 Krtap5-5 Krtap6-6 Krtap9-1 Krtap9-5 Krtcap2 Krtcap3 Krtdap Ksr1 Ksr2 Kti12
Ktn1 Kxd1 Ky Kyat1 Kyat3 Kynu L1cam L1td1 L2hgdh L3hypdh L3mbtl1 L3mbtl2 L3mbtl3 L3mbtl4 Lacc1 Lactb Lactb2 Lad1 Lag3 Lage3 Lair1 Lama1 Lama2 Lama3 Lama4
Lama5 Lamb1 Lamb2 Lamb3 Lamc1 Lamc2 Lamc3 Lamp1 Lamp2 Lamp3 Lamp5 Lamtor1 Lamtor2 Lamtor3 Lamtor4 Lamtor5 Lancl1 Lancl2 Lancl3 Lao1 Lap3 Laptm4a Laptm4b Laptm5 Large1
Large2 Larp1 Larp1b Larp4 Larp4b Larp6 Larp7 Lars1 Lars2 Las1l Lasp1 Lat Lat2 Lats1 Lats2 Lax1 Layn Lbh Lbhd1 Lbhd2 Lbp Lbr Lbx1 Lbx2 Lca5
Lca5l Lcat Lce1a1 Lce1b Lce1c Lce1f Lce1g Lce3a Lce3b Lce3c Lce3d Lce6a Lck Lclat1 Lcmt1 Lcmt2 Lcn11 Lcn12 Lcn2 Lcn4 Lcn6 Lcor Lcorl Lcp1 Lcp2
Lct Lctl Ldaf1 Ldah Ldb1 Ldb2 Ldb3 Ldc1 Ldha Ldhal6b Ldhb Ldhc Ldhd Ldlr Ldlrad1 Ldlrad2 Ldlrad3 Ldlrad4 Ldlrap1 Ldoc1 Leap2 Lect2 Lef1 Lefty1 Lefty2
Leg1 Lekr1 Lemd1 Lemd2 Lemd3 Lenep Leng1 Leng8 Leng9 Leo1 Lep Lepr Leprot Leprotl1 Letm1 Letm2 Letmd1 Lfng Lgals1 Lgals12 Lgals2 Lgals3 Lgals3bp Lgals4 Lgals7
Lgals8 Lgals9 Lgalsl Lgi1 Lgi2 Lgi3 Lgi4 Lgmn Lgr4 Lgr5 Lgr6 Lgsn Lhb Lhcgr Lhfpl2 Lhfpl3 Lhfpl4 Lhfpl5 Lhfpl6 Lhfpl7 Lhpp Lhx1 Lhx2 Lhx3 Lhx4
Lhx5 Lhx6 Lhx8 Lhx9 Lias Liat1 Lif Lifr Lig1 Lig3 Lig4 Lim2 Lima1 Limch1 Limd1 Limd2 Limk1 Limk2 Lims1 Lims2 Lin28a Lin28b Lin37 Lin52 Lin54
Lin7b Lin7c Lin9 Lingo1 Lingo2 Lingo3 Lins1 Lipa Lipc Lipe Lipg Liph Lipi Lipm Lipn Lipt1 Lipt2 Litaf Litafd Lix1 Lix1l Lkaaear1 Llgl1 Llgl2 Llph
Lman1 Lman1l Lman2 Lman2l Lmbr1 Lmbr1l Lmbrd1 Lmbrd2 Lmcd1 Lmf1 Lmf2 Lmln Lmna Lmnb1 Lmnb2 Lmntd1 Lmntd2 Lmo1 Lmo2 Lmo3 Lmo4 Lmo7 Lmod1 Lmod2 Lmod3
Lmtk2 Lmtk3 Lmx1a Lnpep Lnpk Lnx1 Lnx2 Lonp1 Lonp2 Lonrf1 Lonrf2 Lonrf3 Lox Loxhd1 Loxl1 Loxl3 Loxl4 Lpar1 Lpar2 Lpar3 Lpar4 Lpar5 Lpar6 Lpcat1 Lpcat2
Lpcat3 Lpcat4 Lpgat1 Lpin1 Lpin2 Lpin3 Lpl Lpo Lpp Lpxn Lrat Lratd1 Lratd2 Lrba Lrch1 Lrch2 Lrch3 Lrch4 Lrcol1 Lrfn1 Lrfn2 Lrfn3 Lrfn4 Lrfn5 Lrguk
Lrif1 Lrig1 Lrig2 Lrig3 Lrit2 Lrit3 Lrmda Lrp1 Lrp10 Lrp11 Lrp12 Lrp1b Lrp2 Lrp2bp Lrp3 Lrp4 Lrp5 Lrp6 Lrp8 Lrpap1 Lrpprc Lrr1 Lrrc1 Lrrc10b Lrrc14
Lrrc15 Lrrc17 Lrrc18 Lrrc2 Lrrc20 Lrrc23 Lrrc24 Lrrc26 Lrrc27 Lrrc28 Lrrc3 Lrrc31 Lrrc32 Lrrc34 Lrrc36 Lrrc37 Lrrc37a Lrrc38 Lrrc3b Lrrc3c Lrrc4 Lrrc40 Lrrc41 Lrrc42 Lrrc43
Lrrc45 Lrrc46 Lrrc47 Lrrc49 Lrrc4b Lrrc4c Lrrc51 Lrrc52 Lrrc55 Lrrc56 Lrrc57 Lrrc58 Lrrc59 Lrrc61 Lrrc63 Lrrc66 Lrrc69 Lrrc7 Lrrc71 Lrrc72 Lrrc73 Lrrc74a Lrrc74b Lrrc75a Lrrc75b
Lrrc78 Lrrc8a Lrrc8b Lrrc8c Lrrc8d Lrrc8e Lrrc9 Lrrcc1 Lrrd1 Lrrfip1 Lrrfip2 Lrriq1 Lrriq3 Lrriq4 Lrrk1 Lrrk2 Lrrn1 Lrrn2 Lrrn3 Lrrn4 Lrrn4cl Lrrtm1 Lrrtm2 Lrrtm3 Lrrtm4
Lrsam1 Lrtm1 Lrtm2 Lrwd1 Lsamp Lsg1 Lsm1 Lsm10 Lsm11 Lsm12 Lsm14a Lsm14b Lsm2 Lsm3 Lsm4 Lsm5 Lsm6 Lsm7 Lsm8 Lsmem1 Lsp1 Lsr Lss Lta Lta4h
Ltb Ltb4r2 Ltbp1 Ltbp2 Ltbp4 Ltbr Ltc4s Ltf Ltk Ltn1 LTO1 Ltv1 Luc7l Luc7l2 Luc7l3 Lum Lurap1 Lurap1l Luzp1 Luzp2 Lvrn Lxn Ly6a Ly6e Ly6g
Ly6g2 Ly6g5b Ly6g6c Ly6g6d Ly6g6e Ly6h Ly6k Ly6m Ly75 Ly86 Ly9 Ly96 Lyar Lyg1 Lyl1 Lyn Lynx1 Lypd1 Lypd10 Lypd2 Lypd3 Lypd4 Lypd5 Lypd6 Lypd6b
Lypd9 Lypla1 Lypla2 Lyplal1 Lyrm1 Lyrm2 Lyrm4 Lyrm7 Lyrm9 Lyset Lysmd1 Lysmd2 Lysmd3 Lysmd4 Lyst Lyve1 Lyzl1 Lyzl4 Lyzl6 Lzic Lztfl1 Lztr1 Lzts1 Lzts2 Lzts3
M1ap M6pr Mab21l1 Mab21l2 Mab21l3 Macc1 Macf1 Macir Maco1 Macrod1 Macrod2 Macroh2a1 Macroh2a2 Mad1l1 Mad2l1 Mad2l1bp Mad2l2 Madcam1 Madd Maea Mael Maf Maf1 Mafa Mafb
Maff Mafg Mafk Mag Magea13 Mageb16 Mageb18 Mageb3 Maged1 Maged2 Magee1 Magee2 Mageh1 Magel2 Magi1 Magi2 Magi3 Magoh Magohb Magt1 Maip1 Majin Mak Mak16 Mal
Mal2 Mall Malsu1 Malt1 Mamdc2 Mamdc4 Maml1 Maml2 Maml3 Mamld1 Mamstr Man1a Man1a2 Man1b1 Man1c1 Man2a1 Man2a2 Man2b2 Man2c1 Manba Manbal Manea Maneal Manf Mansc1
Mansc4 Maoa Map10 Map1a Map1b Map1lc3a Map1lc3b Map1s Map2 Map2k1 Map2k2 Map2k3 Map2k4 Map2k5 Map2k6 Map2k7 Map3k1 Map3k10 Map3k11 Map3k12 Map3k14 Map3k15 Map3k2 Map3k20 Map3k21
Map3k3 Map3k4 Map3k5 Map3k6 Map3k7 Map3k7cl Map3k8 Map3k9 Map4 Map4k1 Map4k2 Map4k3 Map4k4 Map4k5 Map6 Map6d1 Map7 Map7d1 Map7d2 Map7d3 Map9 Mapda Mapk1 Mapk10 Mapk11
Mapk12 Mapk13 Mapk14 Mapk15 Mapk1ip1 Mapk1ip1l Mapk3 Mapk4 Mapk6 Mapk7 Mapk8 Mapk8ip1 Mapk8ip2 Mapk8ip3 Mapk9 Mapkap1 Mapkapk2 Mapkapk3 Mapkapk5 Mapkbp1 Mapre1 Mapre2 Mapre3 Mapt Marchf1
Marchf10 Marchf11 Marchf2 Marchf3 Marchf4 Marchf5 Marchf6 Marchf7 Marchf8 Marchf9 Marcks Marcksl1 Marf1 Mark1 Mark2 Mark3 Mark4 Mars1 Mars2 Marveld1 Marveld2 Marveld3 Mas1 Maskbp3 Masp1
Masp2 Mast1 Mast2 Mast3 Mast4 Mastl Mat2a Mat2b Matcap1 Matk Matn1 Matn2 Matn3 Matn4 Matr3 Mau2 Mavs Max Mb Mb21d2 Mbd2 Mbd3 Mbd4 Mbd5 Mbd6
Mbip Mblac1 Mblac2 Mbnl1 Mbnl2 Mbnl3 Mboat1 Mboat2 Mboat4 Mboat7 Mbp Mbtd1 Mbtps1 Mbtps2 Mc1r Mc3r Mc4r Mc5r Mcam Mcat Mcc Mccc1 Mccc2 Mcee Mcemp1
Mcf2 Mcf2l Mcfd2 Mchr1 Mcidas Mcl1 Mcm10 Mcm2 Mcm3 Mcm3ap Mcm4 Mcm6 Mcm7 Mcm8 Mcm9 Mcmbp Mcmdc2 Mcoln1 Mcoln2 Mcoln3 Mcph1 Mcpt1 Mcrip1 Mcrip2 Mcrs1
Mctp1 Mctp2 Mcts1 Mcts2 Mcu Mcub Mcur1 Mdc1 Mdfi Mdfic Mdfic2 Mdga1 Mdga2 Mdh1 Mdh1b Mdh2 Mdk Mdm2 Mdm4 Mdn1 Mdp1 Me1 Me2 Me3 Mea1
Meaf6 Meak7 Mecom Mecp2 Mecr Med1 Med10 Med11 Med12 Med12l Med13 Med13l Med14 Med15 Med16 Med17 Med18 Med19 Med20 Med21 Med22 Med24 Med25 Med26 Med27
Med28 Med29 Med30 Med31 Med4 Med6 Med7 Med8 Med9 Medag Mef2a Mef2b Mef2c Mef2d Megf10 Megf11 Megf6 Megf8 Megf9 Mei1 Mei4 Meig1 Meikin Meiob Meioc
Meiosin Meis1 Meis2 Meis3 Melk Meltf Memo1 Men1 Meox1 Meox2 Mep1a Mepce Mertk Mesd Mesp1 Mesp2 Mest Met Metap1 Metap1d Metap2 Metrn Metrnl Mettl1 Mettl13
Mettl14 Mettl15 Mettl16 Mettl17 Mettl18 Mettl2 Mettl21a Mettl21c Mettl22 Mettl23 Mettl24 Mettl25 Mettl25b Mettl26 Mettl27 Mettl28 Mettl3 Mettl4 Mettl5 Mettl6 Mettl8 Mettl9 Mex3a Mex3b Mex3c
Mex3d Mfap1a Mfap1b Mfap2 Mfap3 Mfap3l Mfap4 Mfap5 Mff Mfge8 Mfhas1 Mfn1 Mfn2 Mfng Mfsd1 Mfsd11 Mfsd12 Mfsd2a Mfsd2b Mfsd6 Mfsd6l Mfsd8 Mga Mgarp Mgat1
Mgat2 Mgat3 Mgat4a Mgat4b Mgat4c Mgat4d Mgat4e Mgat4f Mgat5 Mgat5b Mgl2 Mgll Mgme1 Mgmt Mgp Mgrn1 Mgst1 Mgst2 Mgst3 Mia Mia2 Mia3 Mib1 Mib2 Mical1
Mical2 Mical3 Micall1 Micall2 Micos10 Micos13 Micu1 Micu2 Micu3 Mid1 Mid1ip1 Mid2 Mideas Midn Mief1 Mief2 Mien1 Mier1 Mier2 Mier3 Mif Mif4gd Miga1 Miga2 Miip
Mill2 Milr1 Mims1 Mims2 Minar1 Mindy1 Mindy2 Mindy3 Mindy4 Mink1 Minpp1 Mios Miox Mip Mipep Mipol1 Mis12 Mis18a Mis18bp1 Misfa Misp Misp3 Mitd1 Mitf Mix23
Mixl1 Mki67 Mkks Mkln1 Mknk1 Mknk2 Mkrn1 Mkrn2 Mkrn2os Mkrn3 Mks1 Mkx Mlana Mlc1 Mlec Mlf1 Mlf2 Mlh1 Mlh3 Mlip Mlkl Mllt1 Mllt10 Mllt11 Mllt3
Mllt6 Mlph Mlst8 Mlx Mlxip Mlxipl Mlycd Mmaa Mmab Mmachc Mmadhc Mmd Mmd2 Mme Mmel1 Mmgt1 Mmgt2 Mmp10 Mmp11 Mmp12 Mmp14 Mmp15 Mmp16 Mmp17 Mmp19
Mmp1b Mmp2 Mmp20 Mmp21 Mmp23 Mmp24 Mmp25 Mmp28 Mmp7 Mmp8 Mmp9 Mmrn1 Mmrn2 Mms19 Mms22l Mmut Mn1 Mnat1 Mnd1 Mndal Mnmip1 Mns1 Mnt Mnx1 Moap1
Mob1a Mob1b Mob2 Mob3a Mob3b Mob3c Mob4 Mobp Mocos Mocs1 Mocs2 Mocs3 Mog Mogat1 Mogat2 Mogs Mok Mon1a Mon1b Mon2 Morc1 Morc2a Morc2b Morc3 Morc4
Morf4l1 Morf4l2 Morn1 Morn2 Morn3 Morn4 Morn5 Mosmo Mospd1 Mospd2 Mospd3 Mov10 Mov10l1 Moxd1 Mpc1 Mpc2 Mpdu1 Mpdz Mpeg1 Mpg Mphosph10 Mphosph6 Mphosph8 Mphosph9 Mpi
Mplkip Mplkipl1 Mpnd Mpo Mpp1 Mpp2 Mpp3 Mpp4 Mpp7 Mppe1 Mpped1 Mpped2 Mprip Mpst Mptx1 Mpv17 Mpv17l Mpv17l2 Mpz Mpzl1 Mpzl2 Mpzl3 Mr1 Mrap2 Mras
Mrc2 Mre11a Mreg Mrfap1 Mrgbp Mrgprb2 Mrgpre Mrgprf Mrgprg Mrgprh Mrgprx2 Mri1 Mrm1 Mrm2 Mrm3 Mrnip Mro Mroh1 Mroh2a Mroh3 Mroh4 Mroh5 Mroh6 Mroh7 Mroh8
Mrpl1 Mrpl10 Mrpl11 Mrpl12 Mrpl13 Mrpl14 Mrpl15 Mrpl16 Mrpl17 Mrpl18 Mrpl19 Mrpl2 Mrpl20 Mrpl21 Mrpl22 Mrpl23 Mrpl24 Mrpl27 Mrpl28 Mrpl3 Mrpl30 Mrpl32 Mrpl33 Mrpl34 Mrpl35
Mrpl36 Mrpl37 Mrpl38 Mrpl39 Mrpl4 Mrpl40 Mrpl41 Mrpl42 Mrpl43 Mrpl44 Mrpl45 Mrpl46 Mrpl47 Mrpl48 Mrpl49 Mrpl50 Mrpl51 Mrpl52 Mrpl53 Mrpl54 Mrpl55 Mrpl57 Mrpl58 Mrpl9 Mrps10
Mrps11 Mrps12 Mrps14 Mrps15 Mrps16 Mrps17 Mrps18a Mrps18b Mrps18c Mrps2 Mrps21 Mrps22 Mrps23 Mrps24 Mrps25 Mrps26 Mrps27 Mrps28 Mrps30 Mrps31 Mrps33 Mrps34 Mrps35 Mrps5 Mrps6
Mrps7 Mrps9 Mrrf Mrs2 Mrtfa Mrtfb Mrto4 Ms4a10 Ms4a13 Ms4a14 Ms4a15 Ms4a18 Ms4a19 Ms4a4b Ms4a4c Ms4a4d Ms4a5 Ms4a6c Ms4a6d Ms4a7 Ms4a8a Msantd1 Msantd2 Msantd3 Msc
Msgn1 Msh2 Msh3 Msh4 Msh5 Msh6 Msi1 Msi2 Msl1 Msl2 Msl3 Msl3l2 Msln Mslnl Msmb Msmo1 Msn Msrb1 Msrb2 Msrb3 Mst1 Mst1r Mstn Msto1 Msx1
Msx3 Mt-Cyb Mt1 Mt2 Mt3 Mt4 Mta1 Mta2 Mta3 Mtap Mtarc1 Mtarc2 Mtbp Mtch1 Mtch2 Mtcl1 Mtcl2 Mtcl3 Mtco1 Mtco2 Mtcp1 Mtdh Mterf1a Mterf1b Mterf2
Mterf3 Mterf4 Mtf1 Mtf2 Mtfmt Mtfp1 Mtfr1 Mtfr1l Mtfr2 Mtg1 Mtg2 Mthfd1 Mthfd1l Mthfd2 Mthfd2l Mthfr Mthfs Mthfsd Mthfsl Mtif2 Mtif3 Mtln Mtm1 Mtmr1 Mtmr10
Mtmr11 Mtmr12 Mtmr14 Mtmr2 Mtmr3 Mtmr4 Mtmr6 Mtmr7 Mtmr9 Mtnap1 Mtnd1 Mtnd2 Mtnd3 Mtnd4 Mtnd4l Mtnd5 Mtnd6 Mtnr1a Mtnr1b Mto1 Mtor Mtpap Mtpn Mtr Mtres1
Mtrex Mtrf1 Mtrf1l Mtrnr2l7 Mtrr Mtss1 Mtss2 Mttp Mturn Mtus1 Mtus2 Mtx1 Mtx2 Mtx3 Muc1 Muc13 Muc2 Muc4 Muc5ac Muc6 Mucl1 Mul1 Mus81 Mustn1 Mutyh
Mvb12a Mvb12b Mvd Mvk Mvp Mx2 Mxd1 Mxd3 Mxd4 Mxi1 Mxra7 Mxra8 Myadm Myadml2 Myb Mybbp1a Mybl2 Mybpc1 Mybpc2 Mybpc3 Mybph Mybphl Myc Mycbp Mycbp2
Mycbpap Mycl Mycn Myd88 Mydgf Myef2 Myf5 Myg1 Myh1 Myh10 Myh11 Myh13 Myh14 Myh2 Myh6 Myh7 Myh7b Myh9 Myl1 Myl10 Myl12a Myl12b Myl2 Myl3 Myl4
Myl6 Myl6b Myl9 Mylip Mylk Mylk3 Mylpf Mymx Mynn Myo10 Myo15a Myo15b Myo16 Myo18a Myo18b Myo19 Myo1b Myo1c Myo1d Myo1e Myo1g Myo1h Myo3a Myo3b Myo5a
Myo5b Myo5c Myo6 Myo7a Myo7b Myo9a Myo9b Myocd Myod1 Myof Myom2 Myom3 Myorg Myot Myoz1 Myoz2 Myoz3 Mypn Mypop Myrf Myrip Mysm1 Myt1 Myt1l Myzap
Mzb1 Mzf1 Mzt1 Mzt2 N4bp1 N4bp2 N4bp2l1 N4bp2l2 N4bp3 Naa10 Naa11 Naa12 Naa15 Naa16 Naa20 Naa25 Naa30 Naa35 Naa38 Naa40 Naa50 Naa60 Naa80 Naaa Naalad2
Naaladl1 Nab1 Nab2 Nabp1 Nabp2 Naca Nacad Nacc1 Nacc2 Nadk Nadk2 Nadsyn1 Nae1 Naf1 Naga Nagk Naglu Nagpa Nags Naif1 Naip6 Nalcn Nalf1 Nalf2 Nampt
Nanog Nanos1 Nanos3 Nanp Nans Nap1l1 Nap1l2 Nap1l3 Nap1l4 Nap1l5 Napa Napb Napepld Napg Naprt Napsa Narf Nars1 Nars2 Nasp Nat1 Nat10 Nat14 Nat2 Nat3
Nat8f1 Nat8f2 Nat8f3 Nat8f4 Nat8f5 Nat8l Nat9 Natd1 Nav1 Nav2 Nav3 Naxd Naxe Nbas Nbdy Nbea Nbeal1 Nbeal2 Nbl1 Nbn Nbr1 Ncald Ncam1 Ncam2 Ncan
Ncapd2 Ncapg Ncapg2 Ncaph Ncaph2 Ncbp1 Ncbp2 Ncbp2as2 Ncbp3 Nccrp1 Ncdn Nceh1 Ncf1 Ncf2 Ncf4 Nck1 Nck2 Nckap1 Nckap1l Nckap5 Nckap5l Nckipsd Ncln Ncmap Ncoa1
Ncoa2 Ncoa4 Ncoa5 Ncoa6 Ncoa7 Ncor2 Ncs1 Ncstn Ndc1 Ndc80 Nde1 Ndel1 Ndfip1 Ndfip2 Ndn Ndnf Ndor1 Ndrg1 Ndrg2 Ndrg3 Ndrg4 Ndst1 Ndst2 Ndst3 Ndst4
Ndufa1 Ndufa10 Ndufa11 Ndufa12 Ndufa13 Ndufa2 Ndufa3 Ndufa5 Ndufa6 Ndufa7 Ndufa8 Ndufa9 Ndufab1 Ndufaf1 Ndufaf2 Ndufaf3 Ndufaf4 Ndufaf5 Ndufaf6 Ndufaf7 Ndufaf8 Ndufb10 Ndufb11 Ndufb11b Ndufb2
Ndufb3 Ndufb4 Ndufb5 Ndufb6 Ndufb7 Ndufb8 Ndufb9 Ndufc1 Ndufc2 Ndufs1 Ndufs2 Ndufs3 Ndufs4 Ndufs5 Ndufs6 Ndufs7 Ndufs8 Ndufv1 Ndufv2 Ndufv3 Neb Nebl Necab1 Necab2 Necab3
Necap1 Necap2 Nectin1 Nectin2 Nectin3 Nectin4 Nedd1 Nedd4 Nedd4l Nedd8 Nedd9 Nefh Nefl Nefm Negr1 Neil1 Neil2 Neil3 Nek1 Nek10 Nek11 Nek2 Nek3 Nek4 Nek5
Nek6 Nek7 Nek8 Nek9 Nelfa Nelfb Nelfcd Nelfe Nell1 Nell2 Nemf Nemp1 Nemp2 Nenf Nepn Nes Net1 Neto1 Neto2 Neu1 Neu2 Neu3 Neurl1a Neurl1b Neurl2
Neurl3 Neurl4 Neurod1 Neurod2 Neurod4 Neurod6 Neurog1 Neurog3 Nexmif Nexn Nf1 Nf2 Nfam1 Nfasc Nfat5 Nfatc2 Nfatc2ip Nfatc3 Nfatc4 Nfe2l1 Nfe2l2 Nfe2l3 Nfia Nfib Nfic
Nfil3 Nfix Nfkb1 Nfkb2 Nfkbia Nfkbib Nfkbid Nfkbie Nfkbil1 Nfkbiz Nfrkb Nfs1 Nfu1 Nfx1 Nfxl1 Nfya Nfyb Nfyc Ngb Ngdn Ngef Ngf Ngly1 Ngp Ngrn
Nhej1 Nherf1 Nherf2 Nherf4 Nhlh1 Nhlh2 Nhlrc1 Nhlrc2 Nhlrc3 Nhp2 Nhs Nhsl1 Nhsl2 Niban1 Niban2 Niban3 Nicn1 Nicol1 Nid1 Nid2 Nif3l1 Nifk Nim1k Nin Ninj1
Ninj2 Ninl Nip7 Nipa2 Nipal1 Nipal2 Nipal3 Nipal4 Nipbl Nipsnap1 Nipsnap2 Nipsnap3a Nipsnap3b Nisch Nit1 Nit2 Nkain1 Nkain2 Nkain3 Nkain4 Nkap Nkapd1 Nkapl Nkd1 Nkd2
Nkg7 Nkiras1 Nkiras2 Nkpd1 Nkrf Nktr Nkx1-1 Nkx1-2 Nkx2-1 Nkx2-2 Nkx2-3 Nkx2-4 Nkx2-5 Nkx2-6 Nkx2-9 Nkx3-1 Nkx3-2 Nkx6-1 Nkx6-2 Nkx6-3 Nle1 Nlgn1 Nlgn2 Nlgn3 Nlk
Nln Nlrc3 Nlrc4 Nlrc5 Nlrp12 Nlrp14 Nlrp4a Nlrp4f Nlrp6 Nlrp9b Nlrx1 Nmb Nmbr Nmd3 Nme1 Nme2 Nme3 Nme4 Nme5 Nme6 Nme7 Nme8 Nmi Nmnat1 Nmnat2
Nmnat3 Nmral1 Nmrk1 Nmrk2 Nmt1 Nmt2 Nmu Nmur1 Nnat Nnmt Nnt Noa1 Noazfp Nob1 Nobox Noc2l Noc3l Noc4l Noct Nod1 Nod2 Nodal Nog Nol10 Nol11
Nol12 Nol3 Nol4 Nol4l Nol6 Nol7 Nol8 Nol9 Nolc1 Nom1 Nomo1 Nono Nop10 Nop14 Nop16 Nop2 Nop53 Nop56 Nop58 Nop9 Nopchap1 Nos1 Nos1ap Nos2 Nos3
Nosip Nostrin Notch1 Notch3 Notch4 Noto Notum Nova1 Nova2 Nox1 Nox3 Nox4 Noxa1 Noxo1 Noxred1 Npas1 Npas2 Npas4 Npat Npb Npbwr1 Npc1 Npc1l1 Npc2 Npcd
Npdc1 Npepl1 Npepps Npff Npffr1 Npffr2 Nphp1 Nphp3 Nphp4 Nphs1 Nphs2 Npl Nploc4 Npm1 Npm3 Npnt Nppb Nppc Npr1 Npr2 Npr3 Nprl2 Nprl3 Npsr1 Nptn
Nptx1 Nptx2 Nptxr Npvf Npw Npy Npy1r Npy2r Npy4r Npy6r Nqo1 Nqo2 Nr0b1 Nr0b2 Nr1d1 Nr1d2 Nr1h2 Nr1h3 Nr1h4 Nr1i2 Nr1i3 Nr2c1 Nr2c2 Nr2c2ap Nr2e1
Nr2e3 Nr2f1 Nr2f2 Nr2f6 Nr3c2 Nr4a1 Nr4a2 Nr4a3 Nr5a1 Nr5a2 Nr6a1 Nradd Nrap Nrarp Nras Nrbf2 Nrbp1 Nrbp2 Nrcam Nrdc Nrde2 Nrep Nrf1 Nrg1 Nrg2
Nrg3 Nrg4 Nrgn Nrip1 Nrip2 Nrip3 Nrk Nrl Nrm Nrn1 Nrn1l Nrp1 Nrp2 Nrros Nrsn1 Nrtn Nrxn1 Nrxn2 Nrxn3 Nsa2 Nsd1 Nsd2 Nsd3 Nsdhl Nsf
Nsfl1c Nsg1 Nsg2 Nsl1 Nsmaf Nsmce1 Nsmce2 Nsmce3 Nsmce4a Nsmf Nsrp1 Nsun2 Nsun3 Nsun4 Nsun5 Nsun6 Nsun7 Nt5c Nt5c1a Nt5c1b Nt5c2 Nt5c3 Nt5c3b Nt5dc1 Nt5dc3
Nt5e Nt5el Nt5m Ntan1 Ntaq1 Ntf3 Ntf5 Nthl1 Ntm Ntmt1 Ntmt2 Ntn1 Ntn3 Ntn4 Ntn5 Ntng1 Ntng2 Ntpcr Ntrk1 Ntrk2 Ntrk3 Ntsr1 Ntsr2 Nuak1 Nuak2
Nub1 Nubp1 Nubp2 Nubpl Nucb1 Nucb2 Nucks1 Nucleolin Nudc Nudcd1 Nudcd2 Nudcd3 Nudt1 Nudt12 Nudt13 Nudt14 Nudt16 Nudt16l1 Nudt16l2 Nudt17 Nudt18 Nudt19 Nudt2 Nudt21 Nudt22
Nudt3 Nudt4 Nudt5 Nudt6 Nudt7 Nudt8 Nudt9 Nuf2 Nufip1 Nufip2 Nuggc Numa1 Numb Numbl Nup107 Nup133 Nup153 Nup155 Nup160 Nup188 Nup205 Nup210 Nup210l Nup214 Nup35
Nup37 Nup42 Nup43 Nup50 Nup50l Nup54 Nup58 Nup62cl Nup85 Nup88 Nup93 Nupr1 Nupr2 Nus1 Nusap1 Nutf2 Nutm1 Nutm2 Nvl Nwd1 Nwd2 Nxf1 Nxf2 Nxf7 Nxn
Nxnl1 Nxnl2 Nxpe2 Nxpe3 Nxpe5 Nxph1 Nxph2 Nxph3 Nxph4 Nxt1 Nxt2 Nyap1 Nyap2 Nynrin Nyx Oacyl Oaf Oard1 Oas1a Oas1b Oas1c Oas1d Oas1f Oas1g Oas1h
Oas2 Oas3 Oasl1 Oasl2 Oat Oaz1 Oaz2 Obi1 Obox3 Obscn Obsl1 Oc90 Oca2 Ocel1 Ociad1 Ociad2 Ocln Ocm Ocrl Ocstamp Odad1 Odad2 Odad3 Odad4 Odam
Odaph Odc1 Odf1 Odf2 Odf2l Odf4 Odr4 Ofd1 Oga Ogdh Ogdhl Ogfod1 Ogfod2 Ogfod3 Ogfr Ogfrl1 Ogg1 Ogn Ogt Oip5 Oit3 Ola1 Olfm1 Olfm2 Olfm3
Olfml1 Olfml2a Olfml2b Olfml3 Olfr13 Olfr64 Olig1 Olig2 Olig3 Oma1 Omd Omg Omt2a Onecut1 Onecut2 Onecut3 Ooep Oosp3 Opa1 Opa3 Opcml Ophn1 Oplah Opn1sw Opn3
Opn4 Oprd1 Oprk1 Oprl1 Oprm1 Optc Optn Or10a3 Or10a3n Or10a48 Or10aa1 Or10ad1c Or10ag54 Or10ag56 Or10ag57 Or10ag59 Or10ag60 Or10ah1-ps1 Or10ak11 Or10ak12 Or10ak16 Or10ak7 Or10ak8 Or10am5 Or10c1
Or10d3 Or10d4b Or10g1 Or10g9 Or10j2 Or10j7 Or10p22 Or10q1 Or10s1 Or10v9 Or10x4 Or11a4 Or11g1 Or11g25 Or11g26 Or11m3 Or12e10 Or12e7 Or12e8 Or12e9 Or12j4 Or13a22 Or13c25 Or13c9 Or13g1
Or13j1 Or13p4 Or14a257 Or14a260 Or14c41 Or14c45 Or14j2 Or1ad1 Or1b1 Or1e1 Or1e1f Or1e32 Or1e34 Or1e35 Or1f12 Or1j15 Or1l4 Or1l8 Or1n1 Or1s2 Or1x2 Or1x6 Or2a20 Or2a52 Or2a54
Or2a57 Or2ad1 Or2ag16 Or2ag1b Or2ag2 Or2ag2b Or2aj6 Or2av9 Or2b11 Or2bd2 Or2c1 Or2h15 Or2h1b Or2h2c Or2i1 Or2k2 Or2l13b Or2l5 Or2n1b Or2o1 Or2p2 Or2q1 Or2t29 Or2t43 Or2t44
Or2t47 Or2w3 Or2y1 Or2y16 Or2y3 Or2z2 Or2z8 Or2z9 Or4a15 Or4a47 Or4a81 Or4c10 Or4c101 Or4c102 Or4c113 Or4c118 Or4c119 Or4c11b Or4c12 Or4c122 Or4c123 Or4c125 Or4c15 Or4c15b Or4c52
Or4c58 Or4d1 Or4d10c Or4d5 Or4f14 Or4f14b Or4f7 Or4g17 Or4k15 Or4k15b Or4k2 Or4k42 Or4k47 Or4k52 Or4l1 Or4l15 Or4p20 Or4x6 Or51a10 Or51a5 Or51af1 Or51f1d Or51i2 Or51k2 Or51l14
Or51l4 Or51p1 Or51q1c Or51r1 Or51s1 Or52a33 Or52ab4 Or52ab7 Or52ad1 Or52b4i Or52d1 Or52e18 Or52e5 Or52e8 Or52e8b Or52h1 Or52h2 Or52i2 Or52m1 Or52n3 Or52n4 Or52p1 Or52s19 Or52z1 Or52z14
Or55b10 Or56a4 Or56b2 Or5ac20 Or5ac24 Or5ac25 Or5ae1 Or5af2 Or5ak20 Or5ak22 Or5ak4 Or5al7 Or5an1 Or5ap2 Or5aq1b Or5au1 Or5b102 Or5b95 Or5b96 Or5d16 Or5d35 Or5d36 Or5d38 Or5d39 Or5d41
Or5d45 Or5d46 Or5d47 Or5g29 Or5k1 Or5k1b Or5l13 Or5m10b Or5m11 Or5m11b Or5m12 Or5m3 Or5m3b Or5m5 Or5m9 Or5m9b Or5p4 Or5p56 Or5p57 Or5p59 Or5p62 Or5p68 Or5p70 Or5p73 Or5p80
Or5p81 Or5t15 Or5t18 Or5v1b Or5w1 Or5w11 Or5w12 Or5w18 Or5w19 Or5w20 Or6ae1 Or6b2b Or6b6 Or6c1b Or6c207 Or6c208 Or6c213 Or6c216 Or6c219 Or6c38 Or6c6 Or6c6b Or6c6c Or6c8 Or6c88
Or6c8b Or6d12 Or6d14 Or6d15 Or6e1 Or6f2 Or6k2 Or6p1 Or6x1 Or6y1 Or6z3 Or6z7 Or7a36 Or7c70 Or7e169 Or7g20 Or7g32 Or8b101 Or8b12 Or8b12b Or8b3 Or8b35 Or8b49 Or8b54 Or8b8
Or8b9 Or8c17 Or8d23 Or8d4 Or8g18 Or8g19 Or8g2 Or8g20 Or8g26 Or8g32 Or8g34 Or8g35 Or8g50 Or8g53 Or8g55 Or8h10 Or8h6 Or8h9 Or8k17 Or8k18 Or8k20 Or8k22 Or8k24 Or8k32 Or8k3b
Or8k53 Or8s10 Or8u8 Or8u9 Or9a4 Or9a7 Or9e1 Or9g3 Or9g4 Or9g4b Or9g8 Or9i1 Or9k2b Or9k7 Or9m1 Or9m1b Or9m2 Or9r7 Or9s15 Or9s18 Orai1 Orai2 Orai3 Orc1 Orc2
Orc3 Orc4 Orc5 Orc6 Orm1 Orm2 Ormdl1 Ormdl2 Ormdl3 Os9 Osbp Osbp2 Osbpl10 Osbpl11 Osbpl1a Osbpl2 Osbpl3 Osbpl5 Osbpl6 Osbpl7 Osbpl8 Osbpl9 Oscar Oscp1 Oser1
Osgep Osgepl1 Osgin1 Osgin2 Osm Osmr Osr1 Osr2 Ost4 Ostc Ostf1 Ostm1 Otof Otog Otogl Otop1 Otop2 Otop3 Otor Otos Otp Otub1 Otub2 Otud1 Otud3
Otud4 Otud5 Otud6a Otud6b Otud7a Otud7b Otulin Otulinl Otx1 Ovca2 Ovgp1 Ovol1 Ovol2 Ovol3 Oxa1l Oxct1 Oxct2a Oxct2b Oxld1 Oxnad1 Oxr1 Oxsm Oxsr1 Oxt Oxtr
